protein acetylation
Danio rerio, Gene Ontology annotations

The addition of an acetyl group to a protein amino acid. An acetyl group is CH3CO-, derived from acetic [ethanoic] acid.

Identifier: GO:0006473
Synonyms: protein amino acid acetylation
Parent terms: is a protein acylation
Child terms with annotated genes: N-terminal protein amino acid acetylation (4); internal protein amino acid acetylation (3); peptidyl-lysine acetylation (3)
Aspect: biological process
Evidence codes: ISS sequence or structural similarity

Genes annotated directly (1):
- kat2b (lysine acetyltransferase 2B): involved in, ISS

Further genes annotated to more specific terms (7):
atat1, bag6l, kat2a, naa20, naa50, naa60, naa80
